Organism: Homo sapiens
Source: ChEA3 tissue library, pancreas
Content: genes co-expressed with the factor in samples of this tissue

Co-expressed genes (300):
WNT5B, RPL12P14, SH2D5, BYSL, LHX2, MRPS12, VSTM1, RIC8A, CTPS1, STIP1, PSMD2, FAM53A, PSMD8, CTC-360G5.8, RP11-496I2.5, SHC1, EIF5A, POLA2, TIMCCP1, AC004231.7, CPNE2, BANF1, PSMD13, KCNS1, TUBA1C,
RASGEF1C, COX6A1P2, DPP3, CLPTM1L, ADISSP, TMX2-CTNND1, DRAP1, HMGN2P6, CTD-2561J22.3, SRM, WDR46, ANKRD20A10P, RP11-85G20.2, PPP2R5D, IL31RA, HNRNPA1P63, CAP2, DPF2, CCDC86, CENPO, TUBB6, B4GALNT1, CDCA5, ABCF2, CATSPERZ,
TWNK, ATP6V0A4, PRELID1, PSMC3, SARS2, WBP1LP2, ATF5, FDX1P1, CFL1, RTP3, HSPA9P1, SDHAP3, ENHO, RP13-395E19.2, MRPL49, SMPD2, PPME1, RPS16P9, OR7E38P, TSPAN4, PTDSS2, RGS9BP, H2AX, CTD-2301A4.1, GS1-184P14.2,
FBXO17, VAX1, ARMC6, SUV39H1, CD163L1, OPRL1, KCNJ5-AS1, EIF3FP3, LRRC20, ANKRD2, MT1B, TM4SF19, OSTF1P1, POC1A, MRTO4, RHOG, XPO5, DCPS, HMGN2P3, ALAS1, SIRT2, PSG10P, GPR137, EIF6, DPH2,
PFN1, RP11-757H14.2, CHST14, SCAMP3, PARP4P2, PFN1P1, PSG7, CDK4, MAP6D1, LRRC46, ACTL8, PSPC1P2, PAF1, HSPA8, RBM17P1, AIFM2, RRP9, AC009237.17, AC009238.7, RPL29P30, AD000091.3, UNG, SAC3D1, RBP7, EIF3K,
HMX2, HSP90AB1, FJX1, MCM2, UBE2S, MRGBP, SNRPB, RP11-350J20.9, KIFC1, RNF26, TM4SF19-DYNLT2B, HSF2BP, HNRNPA1P34, DPAGT1, TYMS, SPDYE12, CHRNB1, MCTS2, NRG2, ADCK2, PA2G4, CDC20, CDCA8, PGAM5, AC010900.2,
ZAR1L, MCRS1, ALYREF, CTC-232H10.1, ZDHHC18, CAPNS1, CENPA, BTG4, DPF1, DLK2, CYTH3, RPS5P2, RGS20, RPL39P5, KRT18P19, RPL29P7, ADRM1, AC004129.7, FOXRED2, NOP56P1, RP11-110J1.2, PGAM1, TMX2, TUBA1B, RCC1L,
SPDYE17, TUBB, RP5-1099D15.1, BNIP3P17, ALOXE3, BST1, RRS1, EIF4A1P5, FOSL1, AC090505.5, MAGEB17, RPSAP14, SPR, GOLM2P1, PSRC1, PUF60, CIB2, CYC1, HOXC13, ST6GALNAC4, HTATSF1P2, NAT10, CATSPER3, NABP2, STOX1,
UBE2M, CGAS, GPX1P2, SPINDOC, PSMC4, TGIF2-RAB5IF, SENP3, TSPAN17, CTBP2P4, RPS26P6, NUP98, ENO1, ERFE, MCOLN2, FBXO27, POLR1E, KIF17, DLX4, DYSF, SYDE1, RAB1B, CCNE1, CSPG5, AIMP2, U2AF2,
PCOLCE2, IFITM3, GARIN2, GRK6P1, DNAJB6, OR10Y1P, POLDIP2, NCAPD3, BUD13, GRHPR, NFKBIB, RP11-622C24.1, DEFB103A, ATIC, FAM241B, KRT33B, DEFB103B, RPUSD4, MT2A, EIF3B, CCT7, PPP1CA, OR2AG2, CHST10, FASTKD4,
RP3-437C15.1, MED29, OR7E19P, KCTD14, RITA1, MTA2, RACGAP1, MKX, ELAC2, PTDSS1, FANCG, CTB-162E12.1, FADS3, NRIP3, CLTA, ERAL1, SQSTM1, C8orf58, MIMS3P, SATB2, NUP93, OTOS, RAB35, RP11-686D22.3, MEPCE,
FBXO6, CCT3, CABYR, SCN5A, TMEM221, FBL, RP1-186E20.1, RELA, KRT18P56, RPL37P6, KRT32, DAMA-236L13.20, DAGLB, NCAPH, UCK2, HMGA1P1, MYBL2, HHIPL2, HASPIN, ERLIN1, CARD18, PPIF, CIMAP1D, PSMB4, HPS6

Transcription factor: KLF14 (KLF transcription factor 14)
